# D-aspartate oxidase activity (GO:0008445)

Organism: Mus musculus
Source: miEAA, GO Annotations indirect mature

microRNAs (3):
mmu-miR-3473c mmu-miR-653-5p mmu-miR-339-5p
